microRNA set: GO0071310 cellular response to organic substance
Species: Rattus norvegicus
Database: miEAA, miRWalk GO mature

microRNAs (7):
rno-miR-1-3p, rno-miR-15a-5p, rno-miR-15b-5p, rno-miR-16-5p, rno-miR-26a-5p, rno-miR-290, rno-miR-322-5p
